GO term: histone H3K18cr reader activity
Species: Bos taurus
Database: Gene Ontology annotations
Description: A histone reader that recognizes a histone H3 crotonylated at lysine 18.
Identifier: GO:0140017
Parent terms: is a histone H3 reader activity
Aspect: molecular function
Evidence codes: IEA electronic annotation

Genes annotated directly (1):
- BRD3 (bromodomain containing 3): enables, IEA
